Organism: Homo sapiens
Source: Harmonizome dataset Reactome Pathways 2024
Set type: pathway
Association: protein-pathway associations from curated pathways
Measurement: association by literature curation

Genes (53):
- NUP205 (nucleoporin 205)
- NEK6 (NIMA related kinase 6)
- VRK1 (VRK serine/threonine kinase 1)
- AAAS (aladin WD repeat nucleoporin)
- LPIN1 (lipin 1)
- LEMD3 (LEM domain containing 3)
- TPR (translocated promoter region, nuclear basket protein)
- CCNB2 (cyclin B2)
- NUP54 (nucleoporin 54)
- NUP210 (nucleoporin 210)
- LEMD2 (LEM domain nuclear envelope protein 2)
- SEH1L (SEH1 like nucleoporin)
- PRKCA (protein kinase C alpha)
- CDK1 (cyclin dependent kinase 1)
- NUP88 (nucleoporin 88)
- VRK2 (VRK serine/threonine kinase 2)
- NUP35 (nucleoporin 35)
- NDC1 (NDC1 transmembrane nucleoporin)
- SEC13 (SEC13 homolog, nuclear pore and COPII component)
- NUP37 (nucleoporin 37)
- NEK7 (NIMA related kinase 7)
- NUP42 (nucleoporin 42)
- RAE1 (ribonucleic acid export 1)
- BANF1 (barrier to autointegration nuclear assembly factor 1)
- PRKCB (protein kinase C beta)
- NUP133 (nucleoporin 133)
- NUP155 (nucleoporin 155)
- NUP153 (nucleoporin 153)
- LPIN2 (lipin 2)
- CCNB1 (cyclin B1)
- TMPO (thymopoietin)
- NUP214 (nucleoporin 214)
- NUP160 (nucleoporin 160)
- NUP188 (nucleoporin 188)
- POM121C (POM121 transmembrane nucleoporin C)
- PLK1 (polo like kinase 1)
- EMD (emerin)
- NUP58 (nucleoporin 58)
- LMNA (lamin A/C)
- LPIN3 (lipin 3)
- NUP62 (nucleoporin 62)
- NUP85 (nucleoporin 85)
- RANBP2 (RAN binding protein 2)
- NEK9 (NIMA related kinase 9)
- NUP107 (nucleoporin 107)
- NUP43 (nucleoporin 43)
- NUP93 (nucleoporin 93)
- LMNB1 (lamin B1)
- POM121 (POM121 transmembrane nucleoporin)
- NUP98 (nucleoporin 98 and 96 precursor)
- NUP50 (nucleoporin 50)
- CTDNEP1 (CTD nuclear envelope phosphatase 1)
- CNEP1R1 (CTD nuclear envelope phosphatase 1 regulatory subunit 1)

Gene set: Nuclear Envelope Breakdown
Link: https://reactome.org/PathwayBrowser/#/R-HSA-2980766
